Gene set: endoplasmic reticulum tubular network organization
Species: Homo sapiens
Database: Harmonizome dataset GO Biological Process Annotations 2025
Description: A process that is carried out at the cellular level which results in the assembly, arrangement of constituent parts, or disassembly of the endoplasmic reticulum (ER) tubular network. The ER tubular network is the ER part that comprises the membranes with high curvature in cross-section. (Gene Ontology, GO_0071786)
Link: http://amigo.geneontology.org/amigo/term/GO:0071786
Set type: biological process
Association: gene-biological process associations from curated gene annotations
Measurement: association by literature curation

Genes (19):
- ARL6IP1 (ARL6 interacting reticulophagy regulator 1)
- ATL2 (atlastin GTPase 2)
- BCL11B (BCL11 transcription factor B)
- DMTN (dematin actin binding protein)
- LNPK (lunapark, ER junction formation factor)
- RAB10 (RAB10, member RAS oncogene family)
- RAB18 (RAB18, member RAS oncogene family)
- REEP1 (receptor accessory protein 1)
- REEP2 (receptor accessory protein 2)
- REEP3 (receptor accessory protein 3)
- REEP4 (receptor accessory protein 4)
- RETREG3 (reticulophagy regulator family member 3)
- RTN1 (reticulon 1)
- RTN2 (reticulon 2)
- RTN3 (reticulon 3)
- RTN4 (reticulon 4)
- TMEM170A (transmembrane protein 170A)
- TMEM33 (transmembrane protein 33)
- ZFYVE27 (zinc finger FYVE-type containing 27)
